ARHGAP35 (Rho GTPase activating protein 35)
Homo sapiens, ChEA3 tissue library, urinary

Content: genes co-expressed with the factor in samples of this tissue

Co-expressed genes (300):
ANKRD20A10P, GPX2, ATRN, CRISP3, ATXN1L, CYP4F3, AKR1C2, ZDHHC5, PCNX3, CDC42BPB, CEP170B, GCLC, BCL9L, RALGAPB, CRISP2, EPB41L1, ARFGEF2, SEC16A, DAG1, RAI1, MYH14, KRT8P43, ABCA4, EPS8, SIPA1L3,
GSR, CXCL17, LMTK2, SETD1B, ATP2A2, RAB15, NLRP2, IDH1, ZNF592, NHSL3, PRR12, SCPEP1, CCDC6, TRAPPC9, HNRNPUL2-BSCL2, UBE3B, MADD, CDC42BPG, TNRC18, FXYD3, KIAA1671, ZZEF1, EEIG1, PITPNM1, OR8G5,
EP300, NCOR2, RP11-565P22.6, KMT2D, FBXL14, TAAR1, FYCO1, FBXO34, EP400, BRPF3, FSCN2, RREB1, CDH26, TSKU, TMBIM1, B3GNT9, RGP1, CDC50B, CAPN1, ZNF142, TRRAP, LPCAT3, PPP1R3D, LRP5, ZNF114,
GCN1, TOM1L2, IGFL1P1, CES1, SLC9A8, FOSL2, ABCC1, ALG1L5P, ZNF646, PLXNB2, RP11-958N24.1, NCOA6, PLEKHA7, ARHGAP23, SNX33, PPP6R1, AGR2, PAK4, CNNM4, OR8Q1P, KIAA0319, SACK1H, KDM2A, GOLGA1, ABHD2,
EVPLL, PRRC2B, GCLM, NCOA2, AKR1C3, RXRA, ILRUN, UPK3B, CT45A2, PI4K2A, ZBTB42, WNK1, OR8F1P, ACTN4, SCRIB, BLTP2, INTS1, MEGF8, MGST1, MTCL2, BAZ2A, WDR20, HTT, DIP2B, CTSH,
SUPT6H, LAMA5, ZC3H4, DLG5, RAPGEF1, TRIM26, NBEAL2, TEAD1, UBR4, B4GALT5, MYL12BP2, MYO9B, SCAF1, CIC, OR7E62P, AREL1, PSAP, UBL3, MYO1D, KCNN4, MED12, ARHGEF18, SRC, STK38, FOXJ2,
PLEC, ZBTB7B, SGPP1, HID1, ZNF865, UNC93B1, OVOL2, RGS9BP, DIDO1, FTH1, VPS39, TSPAN13, ZFAND3, SFTPD, RARG, TNFRSF21, RBBP8NL, NHSL1, ELF4, MRTFA, MAML2, ZXDA, TFAP2C, NLRP7, TJP2,
KRT19, DTX4, RP11-438J1.1, AP5B1, NTF4, ARHGEF34P, KHNYN, GBF1, CTNND1, CELSR2, CLUH, PACS1, TRAF3, PDE8A, KMT2B, SLC41A1, LAMP1, PEDS1-UBE2V1, NCOA3, ZFYVE1, PEX6, ARHGEF11, ATG2A, ZBTB4, FOXA1,
PRICKLE3, MICALL1, NECTIN1, G6PD, CASZ1, PLBD1, NAMPT, HUWE1, FGD3, ATP9A, STS, ETV3, PLXNA1, MYOF, PRSS22, OR7C1, CDH1, CACNG4, ABC13-47488600E17.1, POU2AF3, MBOAT1, ARHGAP27, THEM6, SERINC2, SBF1,
SPINT2, MGAT5, ATMIN, JUP, ESRP2, ANKIB1, NACC2, SLC29A3, PCP4L1, ZNF217, GATA3, TCAF1P1, C15orf62, ZER1, PCDHGA9, CRACDL, HLA-DRB2, TM7SF3, TRAFD1, ST14, AKAP11, RP11-274M17.1, VGLL1, CYP2T1P, DVL3,
SOCS7, SERINC3, PLEKHA6, LASP1, SRGAP2D, ABHD15, PIEZO1, PCDH1, SIPA1L1, POU2AF2, PGD, TMEM63B, UBE4A, TANC1, CREBBP, CILK1, SLC44A2, AC060834.2, FRAT1, PCDHGB1, ZXDC, SLC16A5, SREBF2, WBP1L, CRYBG2,
TTC22, MDFIC, AJM1, TMEM131, OR8D1, USP35, PROM2, SLAIN2, LRP11, AGAP1, PKD1P1, EPN3, LRP10, ACTL10, LSM14B, GPR107, SEC24C, FLNB, PIK3C2B, WSB2, RNF31, FA2H, IGFBP3, P2RY2, PRKCD
